# WICH complex

Organism: Homo sapiens
Source: Enrichr library Jensen COMPARTMENTS
Set type: proteins located in a subcellular compartment
Resource: http://compartments.jensenlab.org/

Genes (67):
- PMP22 (peripheral myelin protein 22)
- ABCG8 (ATP binding cassette subfamily G member 8)
- SMARCA1 (SNF2 related chromatin remodeling ATPase 1)
- 45S
- ZBTB25 (zinc finger and BTB domain containing 25)
- ACE (angiotensin I converting enzyme)
- SIN3A (SIN3 transcription regulator family member A)
- BMP6 (bone morphogenetic protein 6)
- NUP210 (nucleoporin 210)
- MYBBP1A (MYB binding protein 1a)
- GJA5 (gap junction protein alpha 5)
- POLI (DNA polymerase iota)
- GPX2 (glutathione peroxidase 2)
- CLPB (ClpB family mitochondrial disaggregase)
- VDR (vitamin D receptor)
- EPHX1 (epoxide hydrolase 1)
- ABCG5 (ATP binding cassette subfamily G member 5)
- C4A (complement C4A (Chido/Rodgers blood group))
- WIPF1 (WAS/WASL interacting protein family member 1)
- AFP (alpha fetoprotein)
- HSA-MIR-221-3P
- NCK1 (NCK adaptor protein 1)
- KLK2 (kallikrein related peptidase 2)
- CPQ (carboxypeptidase Q)
- BANF1 (barrier to autointegration nuclear assembly factor 1)
- POLL (DNA polymerase lambda)
- WASL (WASP like actin nucleation promoting factor)
- 5S
- FLT4 (fms related receptor tyrosine kinase 4)
- GPX5 (glutathione peroxidase 5)
- TRPS1 (transcriptional repressor GATA binding 1)
- MCPH1 (microcephalin 1)
- RCOR1 (REST corepressor 1)
- CAVIN2 (caveolae associated protein 2)
- DDX21 (DExD-box helicase 21)
- SF3B1 (splicing factor 3b subunit 1)
- GPX6 (glutathione peroxidase 6)
- WIPF3 (WAS/WASL interacting protein family member 3)
- DEK (DEK proto-oncogene)
- BAZ1A (bromodomain adjacent to zinc finger domain 1A)
- F2 (coagulation factor II, thrombin)
- ADD2 (adducin 2)
- WAS (WASP actin nucleation promoting factor)
- MYH1 (myosin heavy chain 1)
- TMEM47 (transmembrane protein 47)
- RN7SL1 (RNA component of signal recognition particle 7SL1)
- BAZ1B (bromodomain adjacent to zinc finger domain 1B)
- KAT2B (lysine acetyltransferase 2B)
- MKI67 (marker of proliferation Ki-67)
- EYA3 (EYA transcriptional coactivator and phosphatase 3)
- SIRT7 (sirtuin 7)
- POLR1E (RNA polymerase I subunit E)
- PRPH2 (peripherin 2)
- SIRT2 (sirtuin 2)
- GPX3 (glutathione peroxidase 3)
- TMEM132D (transmembrane protein 132D)
- WIPF2 (WAS/WASL interacting protein family member 2)
- H2AX (H2A.X variant histone)
- COL4A2 (collagen type IV alpha 2 chain)
- MON1A (MON1 vesicular trafficking associated A)
- A1BG (alpha-1-B glycoprotein)
- EYA1 (EYA transcriptional coactivator and phosphatase 1)
- SMARCA5 (SNF2 related chromatin remodeling ATPase 5)
- WAC (WW domain containing adaptor with coiled-coil)
- ADK (adenosine kinase)
- GJA8 (gap junction protein alpha 8)
- MDC1 (mediator of DNA damage checkpoint 1)
